PMC8724844-bt-30-1-98-supple2.xlsx-Hallmark pathways-BCL6 BCL6
Homo sapiens, Enrichr library Rummagene transcription factors

Study: PMC8724844
Set type: gene sets mined from supplementary tables of open-access papers
Resource: https://rummagene.com/

Genes (24):
- SLC12A2 (solute carrier family 12 member 2)
- MRPS22 (mitochondrial ribosomal protein S22)
- RREB1 (ras responsive element binding protein 1)
- ADRA2C (adrenoceptor alpha 2C)
- SHMT1 (serine hydroxymethyltransferase 1)
- IFNAR2 (interferon alpha and beta receptor subunit 2)
- BUB1 (BUB1 mitotic checkpoint serine/threonine kinase)
- GAS1 (growth arrest specific 1)
- SH3BGR (SH3 domain binding glutamate rich protein)
- HKDC1 (hexokinase domain containing 1)
- CDK8 (cyclin dependent kinase 8)
- CGRRF1 (cell growth regulator with ring finger domain 1)
- GALK2 (galactokinase 2)
- CCDC28A (coiled-coil domain containing 28A)
- SPHK1 (sphingosine kinase 1)
- PTGER3 (prostaglandin E receptor 3)
- ACO2 (aconitase 2)
- SRD5A1 (steroid 5 alpha-reductase 1)
- HSPA5 (heat shock protein family A (Hsp70) member 5)
- TAP2 (transporter 2, ATP binding cassette subfamily B member)
- IRF8 (interferon regulatory factor 8)
- CCT7 (chaperonin containing TCP1 subunit 7)
- ME1 (malic enzyme 1)
- MYBBP1A (MYB binding protein 1a)
